# nucleobase transmembrane transporter activity (GO:0015205)

Organism: Saccharomyces cerevisiae
Source: YeastEnrichr library GO Molecular Function 2018
Set type: genes annotated to a Gene Ontology molecular function

Genes (10):
- NRT1 (nicotinamide riboside transporter)
- THI7 (thiamine transporter THI7)
- FUI1 (uridine permease)
- THI72 (thiamine transporter)
- FUR4 (uracil permease)
- FCY22 (purine-cytosine permease)
- DAL4 (allantoin permease)
- FUN26 (nucleoside transmembrane transporter FUN26)
- FCY21 (purine-cytosine permease)
- FCY2 (purine-cytosine permease)
